# decreased cell death

Organism: Drosophila melanogaster
Source: FlyBase phenotype annotations (phenotypic class, or the anatomical structure affected)
Aspect: phenotypic class

Phenotype that is a decrease in the amount of cell death in a whole animal or in some specific organ tissue or clone of cells compared to wild-type.

Genes whose perturbation gives this phenotype (84):
- COX7C (Cytochrome c oxidase subunit 7C): COX7C<KK112622> (larval stage) PMID:25126791
- Dronc (Death regulator Nedd2-like caspase): Dronc<I29> (rescuable maternal effect) PMID:15800001; Dronc<I29> (adult stage) PMID:23784845; Dronc<11> (larval stage) PMID:15922568; 8 more
- Tsc1 (Tsc1): Tsc1<Q87X> (somatic clone) PMID:23843608
- grp (grapes): grp<fs1> (third instar larval stage) PMID:14729967
- Etfb (Electron transfer flavoprotein beta subunit): Etfb<KK101681> (larval stage) PMID:25126791
- cathD (cathepsin D): cathD<1> PMID:23523076
- Buffy (buffy): Buffy<H37> PMID:20558283
- Idh3b (Isocitrate dehydrogenase 3b): Idh3b<1> PMID:11262243; Idh3b<2> PMID:11262243
- p53 (p53): p53<-ns> (larval stage, conditional) PMID:26996664; p53<5A-1-4> (third instar larval stage, conditional) PMID:22964637; p53<E8> (spermatogenesis) PMID:28945745; 9 more
- Ptp52F (Protein tyrosine phosphatase 52F): Ptp52F<8.10.3> (dominant, prepupal stage) PMID:24550005; Ptp52F<18.3> (dominant, prepupal stage) PMID:24550005
- HtrA2 (HTRA2-related serine protease): HtrA2<IFD> (dominant) PMID:23523076
- Dark (Death-associated APAF1-related killer): Dark<CD4> (adult stage) PMID:23784845; Dark<2> PMID:16533943; Dark<1> PMID:16533943; 13 more
- egr (eiger): egr<1> (embryonic stage, conditional) PMID:25754009
- car (carnation): car<1> PMID:23523076
- RASSF8 (Ras association domain family member 8): RASSF8<6> (somatic clone) PMID:19931458; RASSF8<6> PMID:19931458
- Hsp67Bc (Heat shock gene 67Bc): Hsp67Bc<0> (oogenesis, nutrition conditional) PMID:35434490
- rst (roughest): rst<hs.18ZΔ3.1> (pupal stage, heat sensitive) PMID:19415632; rst<D> (pupal stage, recessive) PMID:19415632
- hid (head involution defective): hid<rvE4> PMID:7622034; hid<A206> PMID:7622034; hid<w138> PMID:19100727; 6 more
- Ras85D (Ras oncogene at 85D): Ras85D<Q13.hs> PMID:9814703; Ras85D<R68Q> PMID:21858158
- Lkb1 (Lkb1 kinase): Lkb1<X5> PMID:16273080
- UQCR-14 (Ubiquinol-cytochrome c reductase 14 kDa subunit): UQCR-14<KK115522> (larval stage) PMID:25126791; UQCR-14<RNAi.UAS> (larval stage) PMID:25126791
- EndoG (Endonuclease G): EndoG<MB07150> PMID:23523076
- zfh2 (Zn finger homeodomain 2): zfh2<vii-2> (embryonic stage) PMID:33705738
- Dcp-1 (Death caspase-1): Dcp-1<Prev1> PMID:22351928; Dcp-1<Prev1> PMID:16980627; Dcp-1<Prev1> (adult stage, nutrition conditional) PMID:18794330
- morgue (modifier of rpr and grim, ubiquitously expressed): morgue<EP2367> (recessive) PMID:12021768; morgue<EP1184> (recessive) PMID:12021768; morgue<E290> (recessive) PMID:12021768
- prg (piragua): prg<GD4113> (recessive, somatic clone) PMID:20627080
- N (Notch): N<l1N-ts1> (heat sensitive) PMID:15511643
- kibra (kibra): kibra<Δ32> (pupal stage, somatic clone); kibra<Δ32> (pupal stage, somatic clone) PMID:20159599
- dor (deep orange): dor<4> PMID:23523076
- Debcl (Death executioner Bcl-2): Debcl<27> (spermatogenesis) PMID:28945745; Debcl<22> (embryonic stage) PMID:19088092; Debcl<KO-unspecified> (embryonic stage) PMID:19088092; 1 more
- usp (ultraspiracle): usp<3> (pupal stage, somatic clone - Minute background) PMID:30637539
- Diap1 (Death-associated inhibitor of apoptosis 1): Diap1<6-3s> (adult stage) PMID:23784845
- Galphas (G protein alpha subunit s): Gαs<R60> (somatic clone) PMID:14998927
- lz (lozenge): lz<ts1> (heat sensitive) PMID:15879554
- Strica (Ser/Thr-rich caspase): Strica<4> (adult stage) PMID:23784845
- Tspo (Translocator protein): Tspo<EY00814> (conditional) PMID:24977274
- Atg7 (Autophagy-related 7): Atg7<d4> (somatic clone) PMID:19066465
- rk (rickets): rk<1> PMID:14998927; rk<4> (adult stage) PMID:19118171
- Lamp1 (Lamp1): Lamp1<GD1798> (recessive, somatic clone) PMID:20627080
- Atg1 (Autophagy-related 1): Atg1<Δ3D> (adult stage, germline clone, nutrition conditional) PMID:18794330; Atg1<Δ3D> (somatic clone) PMID:19066465
- Kdm5 (Lysine demethylase 5): Kdm5<I1> (P-stage, somatic clone - tissue specific) PMID:40416947
- pav (pavarotti): pav<B200> (larval stage, somatic clone) PMID:15738386
- pygo (pygopus): pygo<10> (somatic clone) PMID:15128670
- ptc (patched): ptc<S2> (oogenesis, somatic clone) PMID:29093440
- Dp (DP transcription factor): Dp<unspecified> (recessive) PMID:18688282
- Clbn (Caliban): Clbn<1Q> (third instar larval stage, conditional) PMID:22964637
- Atg8a (Autophagy-related 8a): Atg8a<KG07569> (P-stage) PMID:25882046; Atg8a<KG07569> PMID:24036278
- AIF (Apoptosis inducing factor): AIF<T52> (embryonic stage) PMID:18309327
- mei-41 (meiotic 41): mei-41<29D> PMID:16785441
- Eip74EF (Ecdysone-induced protein 74EF): Eip74EF<neo24> PMID:11262243
- tum (tumbleweed): tum<347> (larval stage, somatic clone) PMID:15738386
- Uba1 (Ubiquitin activating enzyme 1): Uba1<D6> (pupal stage, somatic clone) PMID:18045837
- Cul1 (Cullin 1): Cul1<EX> (pupal stage, somatic clone) PMID:24068890
- wts (warts): wts<x1> (somatic clone) PMID:12202036; wts<x1> (larval stage, somatic clone) PMID:12202036
- Ret (Ret oncogene): Ret<GMR.PR> PMID:24676055
- lok (loki): lok<p6> (third instar larval stage) PMID:14729967; lok<p6> PMID:16785441; lok<p6> PMID:17327271
- fkh (fork head): fkh<hs.PJ> PMID:17339378; fkh<6> (embryonic stage) PMID:11959822
- Pka-C1 (Protein kinase, cAMP-dependent, catalytic subunit 1): Pka-C1<E95> (somatic clone) PMID:14998927
- COX4 (Cytochrome c oxidase subunit 4): COX4<KK107510> (larval stage) PMID:25126791
- Fmr1 (Fragile X messenger ribonucleoprotein 1): Fmr1<Δ50M> PMID:21596027
- Cul4 (Cullin 4): Cul4<KG02900> (somatic clone) PMID:19531585
- rpr (reaper): rpr<GMR.PH> PMID:12563030
- hpo (hippo): hpo<42-47> (pupal stage, somatic clone) PMID:12941273; hpo<MGH3> (somatic clone) PMID:12941274; hpo<MGH1> (somatic clone) PMID:12941274; 2 more
- br (broad): br<rbp-5> PMID:11262243
- Dredd (Death related ced-3/Nedd2-like caspase): Dredd<D55> (adult stage) PMID:23784845
- ec (echinus): ec<1> (pupal stage P7) PMID:17879315; ec<spok> (pupal stage P7) PMID:17879315; ec<spok> (pupal stage P6) PMID:17879315
- stg (string): stg<4> (embryonic stage) PMID:2106460
- tin (tinman): tin<EC40> (embryonic stage) PMID:11959822
- da (daughterless): da<lyh> PMID:12070099
- Alk (Anaplastic lymphoma kinase): Alk<F1251L> (larval stage) PMID:35972154; Alk<Y1355S> (larval stage) PMID:35972154
- wg (wingless): wg<l-17> (pupal stage, somatic clone) PMID:20140910; wg<l-17> (somatic clone) PMID:15511643
- Drice (Death related ICE-like caspase): Drice<17> (adult stage) PMID:23784845; Drice<Δ1> (adult stage) PMID:23784845; Drice<C1> (pupal stage, somatic clone) PMID:26542461; 5 more
- DCAF12 (DDB1 and CUL4 associated factor 12): DCAF12<Δ1> (pupal stage, recessive) PMID:26972874
- ftz-f1 (ftz transcription factor 1): ftz-f1<17> PMID:11262243
- spin (spinster): spin<EP822> (recessive) PMID:11816024; spin<EP822> PMID:11340170
- gig (gigas): gig<192> (somatic clone) PMID:23843608; gig<56> (somatic clone) PMID:23843608
- Myc (Myc): Myc<P0> (recessive) PMID:14993190
- Cbl (Cbl proto-oncogene): Cbl<K26> (somatic clone) PMID:18197257
- COX5A (Cytochrome c oxidase subunit 5A): COX5A<KK115466> (larval stage) PMID:25126791
- Cdk7 (Cyclin-dependent kinase 7): Cdk7<S164A.T170A> (temperature conditional) PMID:24360962
- rno (rhinoceros): rno<2> (somatic clone) PMID:14704181
- azot (ahuizotl): azot<KO> PMID:25601460
- klu (klumpfuss): klu<unspecified> PMID:15172685
- park (parkin): park<1> PMID:16002472; park<2> PMID:16002472

Identifier: FBcv:0000426
Synonyms: reduced cell death
Parent terms: is a abnormal cell death
